Organism: Rattus norvegicus
Source: Gene Ontology annotations
Aspect: biological process
Evidence codes: IBA biological aspect of ancestor; IDA direct assay; IEA electronic annotation; ISO sequence orthology

Genes annotated directly (4):
- Abhd1 (abhydrolase domain containing 1): involved in, IBA
- Abhd2 (abhydrolase domain containing 2, acylglycerol lipase): involved in, IBA
- Abhd3 (abhydrolase domain containing 3, phospholipase): involved in, IBA
- Acadm (acyl-CoA dehydrogenase medium chain): acts upstream of or within, ISO | involved in, IDA PMID:3968063; IBA; IEA; ISO

GO term: medium-chain fatty acid catabolic process
The chemical reactions and pathways resulting in the breakdown of a medium-chain fatty acid. A medium-chain fatty acid has an aliphatic tail containing 6 to 12 carbons.
Identifier: GO:0051793
Synonyms: medium chain fatty acid catabolic process; medium chain fatty acid catabolism; medium-chain fatty acid breakdown; medium-chain fatty acid catabolism; medium-chain fatty acid degradation
Parent terms: is a fatty acid catabolic process; is a medium-chain fatty acid metabolic process
